# Kinome_77

Organism: Homo sapiens
Source: DSigDB
Evidence: kinase inhibitor profiling, Roche panel

Targets (8):
- CDC7 (cell division cycle 7): Ki 10.0 nM
- DYRK1A (dual specificity tyrosine phosphorylation regulated kinase 1A): Ki 5.01187 nM
- DYRK1B (dual specificity tyrosine phosphorylation regulated kinase 1B): Ki 1.99526 nM
- CLK4 (CDC like kinase 4): Ki 0.630957 nM
- CDK9 (cyclin dependent kinase 9): Ki 12.5893 nM
- CDK8 (cyclin dependent kinase 8): Ki 1.25893 nM
- ROCK1 (Rho associated coiled-coil containing protein kinase 1): Ki 3.16228 nM
- CDK5 (cyclin dependent kinase 5): Ki 6.30957 nM
